Organism: Rattus norvegicus
Source: Alliance of Genome Resources disease annotations
Evidence codes: IEA electronic annotation

Associated genes (1):
- Crb2 (crumbs cell polarity complex component 2): implicated via orthology, IEA based on CRB2 (Hsa)

Disease: focal segmental glomerulosclerosis 9
A focal segmental glomerulosclerosis that has material basis in an autosomal recessive mutation of the CRB2 gene on chromosome 9q33.3.
Identifier: DOID:0111134
Synonyms: FSGS9
Parent terms: is a autosomal recessive disease; is a focal segmental glomerulosclerosis
